Relations of Homo sapiens SFRP2 in curated interaction databases, through Pathway Commons

SFRP2 interacts with ARMC8 (IntAct/BioGRID) [PMID 26186194, 28514442, 33961781]; BMPR1A (IntAct/BioGRID) [PMID 24412244]; BUB1 (IntAct/BioGRID) [PMID 24412244]; CCAR1 (IntAct/BioGRID) [PMID 30021884]; CDH1 (IntAct/BioGRID) [PMID 24412244]; CTNNA1 (IntAct/BioGRID) [PMID 24412244]; DBNDD2 (IntAct/BioGRID) [PMID 24412244]; DCC (IntAct/BioGRID) [PMID 24412244]; EEF1G (IntAct/BioGRID) [PMID 24412244]; FN1 (BIND/HPRD) [PMID 14709558]; FSBP (BioGRID) [PMID 24412244]; GID8 (BioGRID) [PMID 33961781]; ITGA5 (HPRD) [PMID 14709558]; MAEA (BioGRID) [PMID 26186194, 33961781]; MKLN1 (IntAct/BioGRID) [PMID 26186194, 28514442, 33961781]; MLH3 (IntAct/BioGRID) [PMID 24412244]; PAX2 (HPRD) [PMID 14561758]; PFKM (IntAct/BioGRID) [PMID 24412244]; PPP1CA (BioGRID) [PMID 17123353]; PPP1CB (BioGRID) [PMID 17123353]; PPP1CC (BioGRID) [PMID 17123353]; RAD54B (IntAct/BioGRID) [PMID 24412244]; RANBP9 (BioGRID) [PMID 26186194]; RMND5A (BioGRID) [PMID 26186194]; SFRP5 (BioGRID) [PMID 17123353].
SFRP2 interacts with SMAD4 (IntAct/BioGRID) [PMID 24412244]; WNT1 (HPRD) [PMID 10654605]; WNT4 (BioGRID/HPRD) [PMID 9853965]; ZMYND19 (BioGRID) [PMID 33961781].